Organism: Homo sapiens
Source: ChEA3 tissue library, heart
Content: genes co-expressed with the factor in samples of this tissue

Co-expressed genes (300):
RP1-302G2.5, FTCDNL1, LA16C-60H5.7, NBEAP3, CCDC192, RP11-834C11.7, UGT2B7, AQP2, MKRN3, SMIM2, DPYS, LRCOL1, RP11-262H14.11, NUPR2, PPIEL, KRT13, TRDC, FAM238A, ACMSD, KRT6A, GCSHP3, HLA-J, RNASE2, DMBT1, BMS1P22,
WEE2, SAA2-SAA4, LGALS17A, CD48, DEFB109D, HCG22, DEFB109B, KRT5, LILRA3, RP11-213G2.1, TMEM238L, HSFY2, RP11-343C2.7, TEX21P, TEX12, MT1DP, RNASE3, AC016582.2, RAET1G, DRC11L, XX-FW81066F1.2, PPP1R2P1, FAM25A, PKD1L3, RP4-614O4.11,
CALHM6, OR5BK1P, AC131097.4, C1QTNF9B, HCG27, UGT1A6, GLUD1P2, RP11-84A14.6, OR2A1, RP11-475I24.9, RP11-343C2.9, RP11-885B4.2, FAM25BP, FAM91A3P, XXBAC-BPG181B23.6, BMS1P3, MIPEPP3, HCAR2, RP11-403I13.4, AC010642.2, AC009120.3, VPS11, CTD-2285G11.1, KRT6C, PLGLB2,
ACOT6, RP11-403I13.9, CTD-2547E10.6, SRD5A2, UGT2A3, RP11-204M4.2, ZNF705A, LY6D, CCDC179, SAA4, RP11-382B18.5, SNX18P26, KRT4, MUC5B, F11, SCEL, PPP1R42, HNRNPA1P7, PRSS51, RP11-403P17.5, AC090958.5, RP11-1221G12.2, SPDYE18, BMS1P21, RP11-795F19.5,
RP11-23J9.6, FAM187B2P, ZNF883, OR52H2P, NUP210P3, AP002884.2, GOLGA8M, OR8T1P, ATE1OSP, RP11-506K19.1, MISFA, RPS21P4, CCDC196, TAT, RASA4DP, CTC-295J13.3, RPL23AP1, FAM3D, HMGB1P35, AGAP10P, RP3-465N24.5, C4BPA, ANKRD18DP, ADAM20P1, CTD-2313N18.7,
CYP4F2, PFN1P3, ACSM4, BP-2171C21.2, MEI4, PGBD4P3, RP11-104G3.2, AC144568.4, RAB44, RP11-495P10.10, AC018804.6, ALDH3B2, RP11-392E22.5, RP5-937E21.8, RNF186, CYP4A26P, MUC22, CH17-385C13.2, RPL23AP34, PARP4P3, CDR1, SIGLEC22P, IL36RN, AKR1C8, RP11-69H7.2,
AC130709.1, RP11-1036E20.7, TRGV1, C3orf85, RPL23AP87, RPSAP41, INHCAP, AC000095.12, TRGV5, SEPTIN14P19, RP11-6L6.2, RP11-17M15.2, AC007389.1, OR6U2P, TMEM61, RP11-274B21.13, DEFB109A, ENDOU, SPTLC1P1, AP005242.1, DPPA2P4, CEP164P1, RP11-73B2.6, ERICH6, GPR79P,
ENPP7P4, ENO4, RBBP4P2, PDZK1P1, RP3-511B24.5, RP4-803A2.2, OFD1P6Y, OR6C68, HOXA3, PDE4DIPP4, IGKJ2, TRGV2, C20orf204, OR7E126P, RP11-50E11.2, ESRRAP2, RP11-108M9.5, SCGB1A1, REP15, SLC25A24P1, MGAM2, RP11-131M6.1, TMED6, CH17-478G19.2, RP11-15B24.3,
ULK4P2, SMURF2P1, HNRNPCP2, ULK4P1, RP11-106M3.2, AC018735.1, RP11-346J10.2, TRIM26BP, ERLEC1P1, RP11-141C7.5, POLDIP2, SFTA3, KRT78, GS1-259H13.13, ADAD2, RPS4XP16, RP11-369J21.13, LINC00674, AC010731.4, TP53TG3, CT62, ANTXRL, RP11-211N8.3, GJA9, KRTAP5-2,
AC138028.1, RP11-407P15.1, REG3G, RP11-553K23.2, PRR34, NOL12, NR2E3, FLRT1, ACSM5P1, RP11-605P22.1, ZP3RP, PINK1, SUGT1P3, AC010547.9, RP11-193F5.4, RP11-353N4.5, C10orf143, MRPL35P3, HCAR3, RP11-157L3.6, ST3GAL1P1, KCNE2, PLA2G4E, ZBTB32, LGALS9C,
PTP4A1P6, RP13-33H18.1, NPM1P23, CPO, RP11-141C7.2, PTCHD3P1, BLNK, SUGT1P1, PFN1P6, DFFBP1, PFN1P4, RP11-551L14.8, RP11-402G3.5, RP11-145E5.5, FXYD2, ACKR5, SYNJ2BP-COX16, RP11-690I21.3, RP11-55J15.2, RP11-508N22.9, AC005779.2, KRT6B, RP11-848P1.9, UGT2B10, RPL23AP49,
SAA2, RP3-369A17.2, ATP13A5, TPBGL, HSD17B13, ZNF839P1, EEF1DP2, OR4N2, SPINK7, ULK4P3, RP3-391O22.3, BPI, SRP54-AS1, CYP4F35P, IFNG, PRYP3, IGKJ1, RP11-456N14.6, H2BP1, RP13-210D15.4, BMS1P7, ANKRD20A11P, RP11-848G14.2, AGAP13P, AC004381.8

Transcription factor: HOXA4 (homeobox A4)
